Gene set: Human alphaherpesvirus 3 tegument protein UL21 (gene: ORF38)
Species: Homo sapiens
Database: Enrichr library Virus-Host PPI P-HIPSTer 2020
Set type: human proteins that interact, or are predicted to interact, with a virus or viral protein
Resource: http://phipster.org/

Genes (16):
BRCA1, ESR1, GRB2, RB1, RBL1, RBL2, SFN, SRC, STAT1, STAT3, YWHAB, YWHAE, YWHAG, YWHAH, YWHAQ, YWHAZ
